# PPP2CA

Organism: Homo sapiens
Source: Harmonizome dataset NURSA Protein-Protein Interactions
Set type: interacting protein
Association: protein-protein associations by co-occurrence of proteins in complexes recovered using IP-MS
Measurement: protein complex by immuno-precipitation followed by mass spectrometry

protein phosphatase 2, catalytic subunit, alpha isozyme. This gene encodes the phosphatase 2A catalytic subunit. Protein phosphatase 2A is one of the four major Ser/Thr phosphatases, and it is implicated in the negative control of cell growth and division. It consists of a common heteromeric core enzyme, which is composed of a catalytic subunit and a constant regulatory subunit, that associates with a variety of regulatory subunits. This gene encodes an alpha isoform of the catalytic subunit. [provided by RefSeq, Jul 2008] (NCBI Entrez Gene Database, 5515)

Genes (1):
PPP2R1A

Link: http://www.ncbi.nlm.nih.gov/gene/5515
